Organism: Saccharomyces cerevisiae S288C
Source: Gene Ontology annotations
Aspect: biological process
Evidence codes: IMP mutant phenotype

Genes annotated directly (1):
- LDM1 (myosin adaptor LDM1): involved in, IMP PMID:41201089

GO term: lipid droplet transport along microtubule
The directed movement of a lipid droplet along a microtubule, mediated by motor proteins.
Identifier: GO:0031887
Synonyms: adiposome transport along microtubule; lipid body transport along microtubule; lipid particle transport along microtubule
Parent terms: is a organelle transport along microtubule
